Transcription factor: snpc-1.3 (SNAPc (Small Nuclear RNA Activating Complex) homolog)
Species: Caenorhabditis elegans
Database: TFLink, small- and large-scale evidence

Targets (427):
let-630, iscu-1, rpl-7A, mex-5, gcn-1, dlc-3, icln-1, arf-6, cct-5, rab-18, gbf-1, set-21, glh-2, gei-6, cyp-43A1, sre-23, syp-4, rocf-1, immp-1, atx-2, ehbp-1, adss-1, egg-3, copz-1, fbxc-23,
mrpl-36, mrg-1, cyk-7, Y74C10AM.1, ttc-7, ctf-4, mcm-5, lact-9, rnf-121, nrde-2, daf-18, rps-12, htz-1, rps-14, lgc-11, rsr-1, cox-6B, mrps-24, cey-2, mrps-17, pola-1, his-3, ufbp-1, hpo-18, ndk-1,
perm-1, rsp-5, dld-1, lgc-25, zen-4, clpp-1, mcrs-1, act-1, cox-5A, rpl-15, eif-3.I, wwp-1, csc-1, rbm-39, rps-6, syf-2, supr-1, cnt-1, klp-16, mrpl-23, swp-1, plrg-1, ugt-12, ifet-1, twk-10,
ani-1, hat-1, imb-1, mtcu-2, gtsf-1, sti-1, rps-15A, mig-22, alg-5, knl-3, pid-5, cox-5B, cec-5, rps-18, eef-2, fbxb-58, mom-1, par-3, tag-115, ima-1, tpra-1, moag-4, rps-3A, nstp-10, dvc-1,
rpl-6, sgt-1, kvs-3, icd-1, rsl-24D1, rpl-36A, gst-27, snr-3, vps-60, rps-4, smg-2, algn-13, sgo-1, rps-15, nhr-86, col-63, frg-1, lep-2, gmps-1, cpg-2, rde-10, lin-9, pkd-2, hcp-6, tin-9.2,
chs-1, cyp-14A4, lin-54, his-1, mrps-18B, gst-43, cct-8, iff-1, hsp-6, mex-1, dcs-1, sna-2, dgtr-1, clec-53, puf-3, rps-19, ccdc-47, far-4, hcp-4, hcp-3, npp-8, scc-3, clu-1, mrpl-40, ptc-1,
cyn-1, btbd-10, rpb-11, phf-14, rpl-12, gpap-1, cyp-31A3, nmat-2, act-3, mrps-28, rpl-35, coh-4, dnsn-1, pisy-1, pcaf-1, xrep-4, rpl-21, spe-48, Y54G9A.7, pqn-20, scm-1, rps-28, anmt-1, daz-1, rbc-2,
sec-61.G, mrpl-1, dsb-2, sec-61.B, gcy-35, such-1, rpt-6, efl-1, szy-20, inx-22, his-48, hsr-9, rsd-2, uba-5, usp-39, act-2, syp-5, unc-31, cpg-1, srpa-68, vps-37, nra-2, nmad-1, rpl-23, emc-6,
dhs-8, pld-1, hrpu-1, fre-1, trm-2A, mek-5, gpr-2, mrps-7, rpn-3, mdt-19, egg-1, fust-1, emb-1, cyn-4, rnr-1, pygl-1, sas-6, wip-1, pcn-1, piit-1, cup-14, vps-4, ran-1, drr-2, spg-7,
mrpl-45, cnk-1, arid-1, rab-5, hcp-1, top-2, wago-4, hach-1, attf-6, dnj-28, rpl-38, rnp-6, nasp-1, spcs-3, deps-1, rsp-6, npp-7, kbp-4, otpl-7, mcm-7, attf-3, rpl-37A, ekl-4, thoc-7, rps-20,
unc-40, sec-15, psr-1, atp-1, rsp-2, csn-1, eel-1, znfx-1, dad-1, sas-5, cyb-2.2, rpl-14, fbxa-90, ddp-1, rom-4, nhr-255, ekl-7, teg-1, coh-3, tre-1, cdd-2, rpsa-1, rpl-13, smr-1, mog-4,
rsp-1, egrh-2, icd-2, lr, aps-3, crh-1, aat-3, vig-1, figl-1, ubq-2, mes-2, cyld-1, rfc-4, lbp-9, fli-1, zwl-1, bmk-1, spat-1, rga-3, sri-5, fbxb-85, cdt-2, rps-25, lev-9, eef-1A.1,
mrpl-28, spcs-2, cox-14, prp-19, cogc-3, zhp-2, trap-3, polh-1, dnj-9, rpn-9, hsp-60, copa-1, clec-104, set-26, sdhd-1, mpz-3, cul-4, rpl-36, skr-18, gld-1, wrt-3, haf-6, tim-1, sas-7, rgr-1,
lin-7, klp-18, ash-2, srd-44, rpl-18A, sco-1, cogc-2, rpl-5, ska-3, vamp-7, nkcc-1, par-2, smn-1, mei-2, wve-1, col-38, trcs-1, afmd-2, rps-10, clsp-1, athp-1, attf-2, cyc-1, rpl-41.2, cpna-3,
rbg-3, mma-1, vps-32.1, istr-1, sec-61.A, cyc-2.1, nuo-1, srh-16, ears-2, dli-1, syp-6, mtss-1, cdk-1, hex-3, rpl-4, wapl-1, larp-1, haf-3, mcm-10, cap-2, cpg-4, nasp-2, eif-3.C, rde-4, rme-2,
rps-8, atad-3, ints-4, snpc-3.4, col-72, tcer-1, hsp-110, spat-2, rpb-10, pgk-1, twk-5, vha-18, krr-1, eef-1G, abtm-1, ltd-1, lin-53, rpl-17, rpl-29, pdhk-2, mcm-2, apb-1, ahsa-1, lgc-52, swsn-3,
cdk-12, set-16, cyn-3, sor-3, bub-3, tasp-1, rga-2, abcf-1, npp-3, vha-9, gpi-1, ntl-11, pos-1, pqn-71, dot-1.1, oef-1, txdc-9, exos-4.1, unc-85, usp-3, chst-1, ima-2, nol-10, cdc-48.1, rpl-24,
memi-1, rec-8
